# response to organic substance

Organism: Homo sapiens
Source: miEAA, miRPathDB GO Biological process mature

microRNAs (149):
hsa-let-7c-5p, hsa-let-7g-3p, hsa-miR-1-3p, hsa-miR-100-5p, hsa-miR-101-3p, hsa-miR-106a-5p, hsa-miR-106b-5p, hsa-miR-1181, hsa-miR-1207-5p, hsa-miR-124-3p, hsa-miR-125a-5p, hsa-miR-125b-1-3p, hsa-miR-125b-5p, hsa-miR-126-3p, hsa-miR-1277-3p, hsa-miR-128-1-5p, hsa-miR-128-3p, hsa-miR-130a-3p, hsa-miR-130b-3p, hsa-miR-132-3p, hsa-miR-133a-3p, hsa-miR-133b, hsa-miR-135a-5p, hsa-miR-138-5p, hsa-miR-140-5p,
hsa-miR-141-3p, hsa-miR-142-3p, hsa-miR-143-3p, hsa-miR-144-3p, hsa-miR-145-5p, hsa-miR-146a-5p, hsa-miR-148a-3p, hsa-miR-152-3p, hsa-miR-153-3p, hsa-miR-155-3p, hsa-miR-155-5p, hsa-miR-15a-5p, hsa-miR-15b-5p, hsa-miR-16-1-3p, hsa-miR-16-5p, hsa-miR-17-3p, hsa-miR-17-5p, hsa-miR-181a-5p, hsa-miR-181b-5p, hsa-miR-182-5p, hsa-miR-183-5p, hsa-miR-184, hsa-miR-185-5p, hsa-miR-186-5p, hsa-miR-18a-5p,
hsa-miR-191-5p, hsa-miR-194-5p, hsa-miR-195-5p, hsa-miR-196b-3p, hsa-miR-196b-5p, hsa-miR-199a-3p, hsa-miR-199a-5p, hsa-miR-19a-3p, hsa-miR-200a-3p, hsa-miR-200b-3p, hsa-miR-200c-3p, hsa-miR-202-3p, hsa-miR-203a-3p, hsa-miR-203a-5p, hsa-miR-204-5p, hsa-miR-205-5p, hsa-miR-206, hsa-miR-20a-5p, hsa-miR-21-5p, hsa-miR-212-3p, hsa-miR-214-3p, hsa-miR-218-5p, hsa-miR-22-3p, hsa-miR-221-3p, hsa-miR-222-3p,
hsa-miR-223-3p, hsa-miR-224-5p, hsa-miR-23a-3p, hsa-miR-23b-3p, hsa-miR-25-3p, hsa-miR-26a-5p, hsa-miR-26b-5p, hsa-miR-27a-3p, hsa-miR-27a-5p, hsa-miR-27b-3p, hsa-miR-296-5p, hsa-miR-29a-3p, hsa-miR-29b-3p, hsa-miR-29c-3p, hsa-miR-30a-3p, hsa-miR-30a-5p, hsa-miR-30b-5p, hsa-miR-30c-5p, hsa-miR-30e-3p, hsa-miR-31-3p, hsa-miR-3148, hsa-miR-32-5p, hsa-miR-320c, hsa-miR-324-5p, hsa-miR-331-3p,
hsa-miR-339-3p, hsa-miR-33a-5p, hsa-miR-33b-5p, hsa-miR-34a-5p, hsa-miR-34b-5p, hsa-miR-34c-5p, hsa-miR-3678-3p, hsa-miR-369-5p, hsa-miR-378a-3p, hsa-miR-381-3p, hsa-miR-423-3p, hsa-miR-424-5p, hsa-miR-429, hsa-miR-4328, hsa-miR-448, hsa-miR-449a, hsa-miR-451a, hsa-miR-452-5p, hsa-miR-4691-5p, hsa-miR-4750-3p, hsa-miR-4763-3p, hsa-miR-4799-5p, hsa-miR-484, hsa-miR-488-5p, hsa-miR-494-3p,
hsa-miR-497-5p, hsa-miR-503-5p, hsa-miR-524-5p, hsa-miR-548ac, hsa-miR-548bb-3p, hsa-miR-548d-3p, hsa-miR-548e-5p, hsa-miR-548h-3p, hsa-miR-548z, hsa-miR-582-5p, hsa-miR-615-3p, hsa-miR-6732-5p, hsa-miR-6805-5p, hsa-miR-6826-5p, hsa-miR-6838-5p, hsa-miR-744-5p, hsa-miR-892b, hsa-miR-9-3p, hsa-miR-9-5p, hsa-miR-92a-3p, hsa-miR-92b-3p, hsa-miR-93-5p, hsa-miR-96-5p, hsa-miR-98-5p
